# positive regulation of hemoglobin biosynthetic process

Organism: Homo sapiens
Source: Gene Ontology annotations
Aspect: biological process
Evidence codes: IEA electronic annotation; IMP mutant phenotype; ISS sequence or structural similarity

Any process that activates or increases the frequency, rate or extent of the chemical reactions and pathways resulting in the formation of hemoglobin, an oxygen carrying, conjugated protein containing four heme groups and globin.

Genes annotated directly (6):
- SLC25A37 (solute carrier family 25 member 37): involved in, ISS; IEA
- SLC6A9 (solute carrier family 6 member 9): involved in, ISS (part of erythrocyte development; occurs in erythroid progenitor cell; has input UniProtKB:Q62351); IEA
- KLF4 (KLF transcription factor 4): involved in, IMP (occurs in erythroid lineage cell) PMID:21539536
- PRMT1 (protein arginine methyltransferase 1): involved in, ISS
- ABCB10 (ATP binding cassette subfamily B member 10): involved in, IMP PMID:22085049; IMP PMID:28808058
- LDB1 (LIM domain binding 1): involved in, ISS; IEA

Identifier: GO:0046985
Synonyms: positive regulation of haemoglobin biosynthesis; positive regulation of haemoglobin biosynthetic process; positive regulation of hemoglobin anabolism; positive regulation of hemoglobin biosynthesis; positive regulation of hemoglobin formation; positive regulation of hemoglobin synthesis
Parent terms: is a positive regulation of macromolecule biosynthetic process; is a regulation of hemoglobin biosynthetic process; is a positive regulation of protein metabolic process
Regulates: positively regulates hemoglobin biosynthetic process
